Set: PD166285
Species: Homo sapiens
Database: Harmonizome dataset DGIdb Drug Targets 2026
Link: https://dgidb.org/results?searchType=drug&searchTerms=PD166285
Set type: drug
Association: protein-drug associations by data aggregation and curation
Measurement: association by data aggregation

Genes (54):
PKMYT1 WEE1 PRKX IKBKE STK17A TNK2 PRKACA PAK4 MAP4K2 TYRO3 STK3 LTK MST1R MINK1 PRKAA1 TAOK1 MAP4K5 ACVR1 PTK2 RPS6KA3 PRKD3 MAP4K4 MAPK9 FYN LRRK2
MAP2K2 SYK NTRK3 PDGFRB MAPK8 NTRK2 IGF1R FGFR1 SRC LCK MAP2K1 PDGFRA AURKB CSF1R BTK NTRK1 ABL1 RET MAPK14 JAK3 FLT1 MET ALK JAK2 KDR
YES1 FLT3 TP53 EGFR
